Organism: Homo sapiens
Source: ChEA3 tissue library, liver
Content: genes co-expressed with the factor in samples of this tissue

Co-expressed genes (300):
HOXC11, FOXL2, SLC7A5, HCN2, TEX36, IGFL1P1, SH3GL2, CALHM3, DMRTA2, BEGAIN, GPR156, TRIP13, HOXC10, JPH3, HOXC9, GBX2, FOXE1, CCT5, KCNJ12, MYO10, DLX4, FBXL16, EIF1P4, RP11-810P12.1, BASP1,
TCOF1, LY6K, HOXC5, NSUN2, KIAA1549, TKT, FOXM1, LRFN4, FOXL2NB, FAM81A, LMO1, LLNLR-271C9.1, CCN5, GLP2R, YBX1, FOXN1, PODXL2, SHISAL1, CCDC166, HUWE1, SIX2, MGAT5B, KIF26A, EEF1A2, NUP188,
TRABD2A, NCOR2, PLCD3, CDC6, SET, CAD, AVPR2, PRSS21, GRIN2D, FTSJ1, RP11-546B8.6, CLPTM1L, SLC6A7, CD55, PKN3, L1CAM, MYO1E, MCM2, LRP8, CDKN2A, SMC1A, HOXC6, RIMS4, RP11-666O2.4, HR,
CDK5R2, HMX3, CHAF1A, ALPP, KRT9, SPINK6, SNRNP200, CIZ1, MYPN, MCIDAS, EXOSC2, TLX3, KRT81, SPMAP2, NCAPD2, UHRF1, PRPF8, RPL7P3, C5orf34, RAD21, AE000658.25, WNT10B, FOLR1, RP11-428O23.1, CBX2,
DPY19L2P5, PGAM5, ICE1, NUP210, PRRC2B, CRTC3, ZMYND19, SPINK13, CITED1, CHRM4, ADCY3, HPDL, TMEM250, PIK3C2B, SMIM45, NONO, HNRNPAB, CTC-295J13.3, DDX23, RRP1B, ARHGAP39, RNF182, NYAP2, LHX5, SBK3,
COL6A4P1, SPDL1, RHOV, HNRNPA1P38, SLC16A6, AC016717.1, SLC12A3, LDHB, KIF18B, DYNC2I2, NPY4R2, NKD2, PASD1, RP11-350O14.18, RPL8, NPM1P9, PPM1G, CREG2, CTD-2571E19.3, NOP2, IRAK1, PITX1, KCNJ18, MFSD12, RNF212,
OR51B4, CEP72, MYBL2, AC024162.2, ENTR1, PSMC3IP, OR2Z1, NPY4R, NUP160, ZNF860, GCN1, PPP1R26, RIBC2, INCENP, RABL6, CDC25B, PFAS, ALPG, AVPI1, TINCR, GART, TSSK5P, NELFB, TIMELESS, RFWD3,
DBF4B, LAS1L, AP000705.6, DHX37, AC073415.2, PLEC, ANKRD13B, RP11-373E16.1, NPTX1, WBP11, CDK16, OLR1, SIM2, ELF4, GABRQ, TONSL, CEP55, EIF5A, CTD-2228K2.2, NDOR1, KLHL35, MNX1, PRICKLE3, CHRNA9, AKR1B1,
POLA1, MPP2, STIP1, PDZD4, ULK1, BRPF1, PAX4, RP11-718M20.5, HASPIN, KRT80, MN1, SPINK5, STXBP1, RP11-31H15.2, LARP1, CCDC77, CYCSP6, SF3A1, NCAPG2, PTBP1, FIBCD1, RP11-157J24.1, AHRR, RP5-860F19.8, AC005559.3,
RPL35, RP1-290F12.3, MSLNL, ASF1B, DCAF13P2, SLC38A1, TSR1, AK4P3, HNRNPA1P33, PITPNM1, CDC45, SENP3, MCM3, POLR2A, RP1-258N20.3, DLX3, TRAF2, MAML1, RP11-622C24.1, NPM1, PWP2, NMNAT2, MMP17, COX4I1P2, HOXA13,
DYNC1H1, KMT5AP1, SEC16A, GEMIN4, RAD51L3-RFFL, CRYBA2, RACGAP1, RSPH4A, FLYWCH2, ART1, HMG20B, PLP2, HDAC1, FANCA, AMTN, GLE1, KCNK15, UNG, BCAR3, GSG1L2, CH507-42P11.2, CLSPN, POLD2, RAB35, QSOX2,
KIAA0319, DRGX, ANLN, HNRNPM, RFC5, GPRIN1, TBX1, EN2, C20orf141, CHD3, DROSHA, EXO1, HCFC1, TRIM16L, PKM, TWNK, RARG, FEN1, TBC1D28, RAN, PRPF19, SETD1B, FLNA, BAG1, HORMAD1

Transcription factor: HOXC13 (homeobox C13)
